Sox30 (SRY (sex determining region Y)-box 30)
Mus musculus, ChIP-Atlas target genes

Method: ChIP-seq peaks within 1 kb of the transcription start site, averaged over public experiments; at most 1,000 genes are listed

Genes ranked by mean peak score (139):
- Trp53inp2 (transformation related protein 53 inducible nuclear protein 2)
- Cpeb2 (cytoplasmic polyadenylation element binding protein 2)
- Gm21190 (predicted gene, 21190)
- H3f3a (H3.3 histone A)
- Rnf139 (ring finger protein 139)
- Elovl5 (ELOVL fatty acid elongase 5)
- Kif17 (kinesin family member 17)
- Tmeff1 (transmembrane protein with EGF-like and two follistatin-like domains 1)
- Acsl1 (acyl-CoA synthetase long-chain family member 1)
- Yeats2 (YEATS domain containing 2)
- Mex3c (mex3 RNA binding family member C)
- Sfi1 (Sfi1 homolog, spindle assembly associated (yeast))
- Hsf2 (heat shock factor 2)
- Coa8 (cytochrome c oxidase assembly factor 8)
- Bag5 (BCL2-associated athanogene 5)
- Pwwp2b (PWWP domain containing 2B)
- Rbbp6 (retinoblastoma binding protein 6, ubiquitin ligase)
- Zfp36l1 (zinc finger protein 36, C3H type-like 1)
- Gm9758 (predicted gene 9758)
- Lrrc8b (leucine rich repeat containing 8 family, member B)
- Ube2n (ubiquitin-conjugating enzyme E2N)
- Rnf144a (ring finger protein 144A)
- Spag4 (sperm associated antigen 4)
- Lrp5 (low density lipoprotein receptor-related protein 5)
- Gm21083 (predicted gene, 21083)
- Spag6 (sperm associated antigen 6)
- Klhl2 (kelch-like 2, Mayven)
- Ankrd9 (ankyrin repeat domain 9)
- Zfand3 (zinc finger, AN1-type domain 3)
- Zfp87 (zinc finger protein 87)
- Dusp4 (dual specificity phosphatase 4)
- Polr3f (polymerase (RNA) III (DNA directed) polypeptide F)
- Dzank1 (double zinc ribbon and ankyrin repeat domains 1)
- Allc (allantoicase)
- Ssty2 (spermiogenesis specific transcript on the Y 2)
- Gm21242 (predicted gene, 21242)
- Tle3 (transducin-like enhancer of split 3)
- Cmss1 (cms small ribosomal subunit 1)
- Klf9 (Kruppel-like transcription factor 9)
- Vash2 (vasohibin 2)
- Dag1 (dystroglycan 1)
- Egln2 (egl-9 family hypoxia-inducible factor 2)
- Gm21308 (predicted gene, 21308)
- Gm20867 (predicted gene, 20867)
- Gm20816 (predicted gene, 20816)
- Nup210 (nucleoporin 210)
- Gm21316 (predicted gene, 21316)
- Gm20924 (predicted gene, 20924)
- Gm20823 (predicted gene, 20823)
- Gm20738 (predicted gene, 20738)
- Fkbp7 (FK506 binding protein 7)
- Tmc7 (transmembrane channel-like gene family 7)
- Otud4 (OTU domain containing 4)
- Gpx4 (glutathione peroxidase 4)
- Gna12 (guanine nucleotide binding protein, alpha 12)
- Pgrmc2 (progesterone receptor membrane component 2)
- Gm20909 (predicted gene, 20909)
- Gm20747 (predicted gene, 20747)
- Hmgb1 (high mobility group box 1)
- Ubb (ubiquitin B)
- Egr3 (early growth response 3)
- Speer4e1 (spermatogenesis associated glutamate (E)-rich protein 4E1)
- Sumo3 (small ubiquitin-like modifier 3)
- Slc66a2 (solute carrier family 66 member 2)
- Hnrnpa0 (heterogeneous nuclear ribonucleoprotein A0)
- Erdr1x (erythroid differentiation regulator 1 x)
- Med10 (mediator complex subunit 10)
- Ddx20 (DEAD box helicase 20)
- Zdhhc5 (zinc finger, DHHC domain containing 5)
- Sptbn1 (spectrin beta, non-erythrocytic 1)
- Riok1 (RIO kinase 1)
- Cage1 (cancer antigen 1)
- Ado (2-aminoethanethiol dioxygenase)
- Natd1 (N-acetyltransferase domain containing 1)
- Zgrf1 (zinc finger, GRF-type containing 1)
- Larp7 (La ribonucleoprotein 7, transcriptional regulator)
- Gm21943 (predicted gene, 21943)
- Gm21330 (predicted gene, 21330)
- Trim71 (tripartite motif-containing 71)
- Cdca7l (cell division cycle associated 7 like)
- Satl1 (spermidine/spermine N1-acetyl transferase-like 1)
- Irf2bp2 (interferon regulatory factor 2 binding protein 2)
- Fam76a (family with sequence similarity 76, member A)
- Cbx7 (chromobox 7)
- Calm3 (calmodulin 3)
- Bend3 (BEN domain containing 3)
- Gm21302 (predicted gene, 21302)
- Gm20852 (predicted gene, 20852)
- Smarcc1 (SWI/SNF related BAF chromatin remodeling complex subunit C1)
- Spata7 (spermatogenesis associated 7)
- Gm20868 (predicted gene, 20868)
- Usp2 (ubiquitin specific peptidase 2)
- Zfp184 (zinc finger protein 184 (Kruppel-like))
- Phf20 (PHD finger protein 20)
- Speer4e2 (spermatogenesis associated glutamate (E)-rich protein 4E2)
- Crip2 (cysteine rich protein 2)
- Abi2 (abl interactor 2)
- Foxp1 (forkhead box P1)
- Cux2 (cut-like homeobox 2)
- Acr (acrosin prepropeptide)
- Mzt1 (mitotic spindle organizing protein 1)
- Bora (bora, aurora kinase A activator)
- Gm17019 (predicted gene 17019)
- Speer4d (spermatogenesis associated glutamate (E)-rich protein 4D)
- Rfx1 (regulatory factor X, 1 (influences HLA class II expression))
- Nbr1 (NBR1, autophagy cargo receptor)
- Gm21394 (predicted gene, 21394)
- Brca1 (breast cancer 1, early onset)
- Cisd2 (CDGSH iron sulfur domain 2)
- Btg1 (BTG anti-proliferation factor 1)
- Uba52 (ubiquitin A-52 residue ribosomal protein fusion product 1)
- Upf1 (UPF1 RNA helicase and ATPase)
- Sncaip (synuclein, alpha interacting protein (synphilin))
- Or5k17 (olfactory receptor family 5 subfamily K member 17)
- Spaca1 (sperm acrosome associated 1)
- Rcc2 (regulator of chromosome condensation 2)
- Pdp1 (pyruvate dehydrogenase phosphatase catalytic subunit 1)
- Usp26 (ubiquitin specific peptidase 26)
- Ubc (ubiquitin C)
- Smad5 (SMAD family member 5)
- Slc16a1 (solute carrier family 16 (monocarboxylic acid transporters), member 1)
- Zc3h7a (zinc finger CCCH type containing 7 A)
- Ppm1a (protein phosphatase 1A, magnesium dependent, alpha isoform)
- Hmgn2 (high mobility group nucleosomal binding domain 2)
- Cox20 (cytochrome c oxidase assembly protein 20)
- Sox30 (SRY (sex determining region Y)-box 30)
- Dact3 (dishevelled-binding antagonist of beta-catenin 3)
- Speer4c1 (spermatogenesis associated glutamate (E)-rich protein 4C1)
- Akirin1 (akirin 1)
- Rbm4b (RNA binding motif protein 4B)
- Trim59 (tripartite motif-containing 59)
- Tomm40 (translocase of outer mitochondrial membrane 40)
- Cfl1 (cofilin 1, non-muscle)
- E330034G19Rik (RIKEN cDNA E330034G19 gene)
- Cntfr (ciliary neurotrophic factor receptor)
- Arglu1 (arginine and glutamate rich 1)
- Rnf138rt1 (ring finger protein 138, retrogene 1)
- Rbm14 (RNA binding motif protein 14)
- Gm21992 (predicted gene 21992)
